Set: PMC8961674-Table2.XLSX-Macular degeneration-Genes HS MAP3K14
Species: Homo sapiens
Database: Enrichr library Rummagene kinases
Study: PMC8961674
Set type: gene sets mined from supplementary tables of open-access papers
Resource: https://rummagene.com/

Genes (17):
PRPH2, PRDM13, OTX2, GUCA1B, RP1L1, HMCN1, CFH, EFEMP1, PROM1, ELOVL4, DRAM2, MFSD8, ABCA4, FSCN2, BEST1, IMPG1, CTNNA1
